Organism: Homo sapiens
Source: Enrichr library DepMap CRISPR GeneDependency CellLines 2023
Set type: genes whose CRISPR knockout reduces the fitness of a cancer cell line
Resource: https://depmap.org/

Genes (300):
ACACA, ACSL3, AGAP9, AKR1B15, ANAPC13, AP1G1, APBA2, APH1A, ARHGAP11A, ARPC2, ARPP19, ASCC3, ATMIN, ATP2C1, ATP5MC1, ATXN10, BAP1, BIRC6, BLTP2, BMPR1A, BRAT1, BTAF1, C18ORF21, C19orf25, C1orf122,
C1QTNF4, C1QTNF5, CARM1, CASC3, CCDC6, CD276, CDK5RAP3, CDK6, CEPT1, CERS2, CERT1, CHTOP, CKS2, CMC1, CNOT11, COG2, COG4, COG6, CPAMD8, CPD, CREBBP, CTAGE1, CTAGE9, CUL2, CYB5B,
CYFIP1, DICER1, DNLZ, DOCK7, DROSHA, DSC2, DSTYK, DUXA, DYNC1LI1, E2F3, EFR3A, EGLN1, EIF3K, EIF3L, EIF5B, ELAVL1, ELMO2, ELOVL1, EMC1, EP300, EPC1, EPOP, ERCC6L, EXTL2, FAAP20,
FAF2, FAM229A, FAM50A, FERMT2, FGFBP3, FGFR1, FOSL1, FOXK1, FURIN, GAB1, GABARAP, GATAD2A, GET1, GGNBP2, GOLGA8R, GOLT1B, GPAT2, GSDMD, GTSE1, H2AC25, H2AC7, H2AC8, H3-3B, H3C4, HAS2,
HBS1L, HDAC8, HECTD1, HEXIM1, HNRNPA1, HNRNPA1L2, HNRNPR, HNRNPUL2, HOXC4, HSBP1, HSD17B12, HSP90AB1, ILK, INHBE, INTS15, ITGAV, ITGB5, ITM2B, JTB, JUN, KDM8, KDSR, KIF14, KIF15, KIF18B,
KIF2C, KPNA6, KRT33A, KRTAP4-9, LAGE3, LARP1, LARP4, LCE3A, LMNA, LRRC37A2, LSM14A, LUC7L2, MANF, MARK2, MBTPS2, MCMBP, MED24, MED7, MEIOC, METTL15, MINDY2, MIX23, MSL1, MTA2, MYL12B,
MZT2A, MZT2B, NACA2, NASP, NCKAP1, NDE1, NEMF, NFIX, NFRKB, NFYA, NIPBL, NISCH, NPB, NR2C2AP, NSMCE1, NSMCE2, NUDT16L1, NUP35, NUP58, NUTM2A, OR10A4, OR1D5, OR4C46, OR4N2, OR8A1,
ORC3, OTUB1, PABIR1, PARL, PDCL3, PDGFRA, PDK2, PDS5A, PHF12, PHF23, PI4KB, PITRM1, PNKP, POGZ, PPIH, PPM1N, PPME1, PPP1CC, PRDX2, PRKAR1A, PRKAR2A, PRKCA, PRPF39, PSMD9, PSMG1,
PTAR1, PTK2, PTTG1, QRICH1, RAB6A, RAB7A, RABL2A, RBM27, RBMS1, RC3H1, REV3L, RFC1, RGP1, RHOA, RND1, RNF111, RNF123, RNF41, RPL41, RPP25L, RPRD2, RPS6KA3, RTRAF, SCFD2, SCNM1,
SEC62, SETD2, SETDB1, SFTA2, SGCE, SGO2, SLC16A4, SLC25A38, SLC25A41, SMIM3, SNRNP48, SNX21, SPAG5, SPCS1, SPMIP6, SPTSSA, SREBF1, SRRM2, SSBP3, STK3, SUB1, TACC3, TADA2A, TAF1D, TECR,
TFAP4, TIPARP, TLN1, TMEM41B, TMT1A, TOR2A, TPM4, TPRKB, TRIM9, TSEN34, TXNRD1, UBA5, UBA6, UBALD1, UBALD2, UBAP2L, UBE2G2, UBE2H, UBE2S, UBE2V1, UBE2Z, UBE4B, UBIAD1, UCHL5, UCN,
UFM1, UQCC3, USP17L10, VCF2, VCL, VPS52, VPS54, VTI1B, WASHC2C, WDR26, WDR44, WDR73, WWTR1, XTBD1, YJEFN3, YME1L1, ZBTB7A, ZEB2, ZFP36L2, ZFP91, ZMYND8, ZNF468, ZNF511, ZNF91, ZRANB2

Gene set: U-118 MG
